microRNA set: translation release factor activity (GO:0003747)
Species: Mus musculus
Database: miEAA, GO Annotations indirect mature

microRNAs (1):
mmu-miR-324-3p
